Set: s-acyltransferase activity
Species: Homo sapiens
Database: Harmonizome dataset GO Molecular Function Annotations 2015
Description: Catalysis of the transfer of an acyl group to a sulfur atom on the acceptor molecule. (Gene Ontology, GO_0016417)
Link: http://amigo.geneontology.org/amigo/term/GO:0016417
Set type: molecular function

Genes (29):
DLAT, DLST, FASN, MCAT, YKT6, ZDHHC1, ZDHHC11, ZDHHC11B, ZDHHC12, ZDHHC13, ZDHHC14, ZDHHC15, ZDHHC16, ZDHHC17, ZDHHC18, ZDHHC19, ZDHHC2, ZDHHC20, ZDHHC21, ZDHHC22, ZDHHC23, ZDHHC24, ZDHHC3, ZDHHC4, ZDHHC5,
ZDHHC6, ZDHHC7, ZDHHC8, ZDHHC9
